# cellular response to Thyroid stimulating hormone

Organism: Mus musculus
Source: Gene Ontology annotations
Aspect: biological process
Evidence codes: IEA electronic annotation; ISO sequence orthology

Any process that results in a change in state or activity of a cell (in terms of movement, secretion, enzyme production, gene expression, etc.) as a result of a Thyroid stimulating hormone stimulus.

Genes annotated directly (3):
- Rplp0 (ribosomal protein lateral stalk subunit P0): involved in, IEA
- Slc5a5 (solute carrier family 5 (sodium iodide symporter), member 5): involved in, ISO
- Tifab (TRAF-interacting protein with forkhead-associated domain, family member B): involved in, IEA

Identifier: GO:1904401
Parent terms: is a response to Thyroid stimulating hormone; is a cellular response to glycoprotein
